GO term: deoxycytidine metabolic process
Species: Rattus norvegicus
Database: Gene Ontology annotations
Description: The chemical reactions and pathways involving deoxycytidine, 2-deoxyribosylcytosine, one of the four major nucleosides of DNA.
Identifier: GO:0046092
Synonyms: deoxycytidine metabolism
Parent terms: is a pyrimidine deoxyribonucleoside metabolic process
Child terms with annotated genes: deoxycytidine catabolic process (1)
Aspect: biological process
Evidence codes: IDA direct assay; IMP mutant phenotype

Genes annotated directly (2):
- Dck (deoxycytidine kinase): involved in, IMP PMID:7686601; IDA PMID:8305745
- Tk2 (thymidine kinase 2): involved in, IDA PMID:21444706

Further genes annotated to more specific terms (1):
Cda
